# lacrimoauriculodentodigital syndrome 3

Organism: Homo sapiens
Source: Alliance of Genome Resources disease annotations
Evidence codes: IAGP association of genotype and phenotype

A LADD syndrome that is characterized by aplasia, atresia or hypoplasia of the lacrimal and salivary systems, cup-shaped ears, hearing loss, and dental and digital anomalies and that has material basis in heterozygous mutation in the FGF10 gene on chromosome 5p12.

Associated genes (1):
- FGF10 (fibroblast growth factor 10): implicated, IAGP

Identifier: DOID:0081372
Synonyms: Lacrimo-auriculo-dento-digital syndrome 3; LADD3; LADD Syndrome 3
Parent terms: is a autosomal dominant disease; is a LADD syndrome
